microRNA set: positive regulation of fever generation
Species: Homo sapiens
Database: miEAA, miRPathDB GO Biological process mature

microRNAs (1):
hsa-miR-143-3p
